Compound: CLONAZEPAM
Species: Homo sapiens
Database: DGIdb

Targets (23):
- CYP1A2 (cytochrome P450 family 1 subfamily A member 2): NCI
- CYP3A4 (cytochrome P450 family 3 subfamily A member 4): PharmGKB
- GABRA1 (gamma-aminobutyric acid type A receptor subunit alpha1): modulator, positive modulator; ChEMBL, GuideToPharmacology, TEND, TdgClinicalTrial
- GABRA2 (gamma-aminobutyric acid type A receptor subunit alpha2): modulator, positive modulator; ChEMBL, GuideToPharmacology, TEND, TdgClinicalTrial
- GABRA3 (gamma-aminobutyric acid type A receptor subunit alpha3): modulator, positive modulator; ChEMBL, GuideToPharmacology, TEND, TdgClinicalTrial
- GABRA4 (gamma-aminobutyric acid type A receptor subunit alpha4): positive modulator; ChEMBL, TEND, TdgClinicalTrial
- GABRA5 (gamma-aminobutyric acid type A receptor subunit alpha5): positive modulator; ChEMBL, TEND, TdgClinicalTrial
- GABRA6 (gamma-aminobutyric acid type A receptor subunit alpha6): positive modulator; ChEMBL, TdgClinicalTrial
- GABRB1 (gamma-aminobutyric acid type A receptor subunit beta1): positive modulator; ChEMBL, TEND, TdgClinicalTrial
- GABRB2 (gamma-aminobutyric acid type A receptor subunit beta2): positive modulator; ChEMBL, TEND, TdgClinicalTrial
- GABRB3 (gamma-aminobutyric acid type A receptor subunit beta3): positive modulator; ChEMBL, TEND, TdgClinicalTrial
- GABRD (gamma-aminobutyric acid type A receptor subunit delta): positive modulator; ChEMBL, TEND, TdgClinicalTrial
- GABRE (gamma-aminobutyric acid type A receptor subunit epsilon): positive modulator; ChEMBL, TEND, TdgClinicalTrial
- GABRG1 (gamma-aminobutyric acid type A receptor subunit gamma1): positive modulator; ChEMBL, TEND
- GABRG2 (gamma-aminobutyric acid type A receptor subunit gamma2): positive modulator; ChEMBL, TEND, TdgClinicalTrial
- GABRG3 (gamma-aminobutyric acid type A receptor subunit gamma3): positive modulator; ChEMBL, TEND, TdgClinicalTrial
- GABRP (gamma-aminobutyric acid type A receptor subunit pi): positive modulator; ChEMBL, TEND, TdgClinicalTrial
- GABRQ (gamma-aminobutyric acid type A receptor subunit theta): positive modulator; ChEMBL, TEND, TdgClinicalTrial
- GABRR1 (gamma-aminobutyric acid type A receptor subunit rho1): TEND, TdgClinicalTrial
- GABRR2 (gamma-aminobutyric acid type A receptor subunit rho2): TEND, TdgClinicalTrial
- GABRR3 (gamma-aminobutyric acid type A receptor subunit rho3): TEND, TdgClinicalTrial
- NAT2 (N-acetyltransferase 2): PharmGKB
- TSPO (translocator protein): TEND
